Organism: Homo sapiens
Source: DisGeNET, all sources
Class: Disease or Syndrome

Score 0.3 or more (16):
- FLNA (filamin A)
- BCL2 (BCL2 apoptosis regulator)
- COL2A1 (collagen type II alpha 1 chain)
- COL9A1 (collagen type IX alpha 1 chain)
- COL11A1 (collagen type XI alpha 1 chain)
- FLT1 (fms related receptor tyrosine kinase 1)
- GLB1 (galactosidase beta 1)
- HSPG2 (heparan sulfate proteoglycan 2)
- KDR (kinase insert domain receptor)
- TRAPPC2 (trafficking protein particle complex subunit 2)
- VEGFA (vascular endothelial growth factor A)
- CHST3 (carbohydrate sulfotransferase 3)
- ADAMTSL2 (ADAMTS like 2)
- DLL3 (delta like canonical Notch ligand 3)
- SOST (sclerostin)
- TRPV4 (transient receptor potential cation channel subfamily V member 4)

Score below 0.1, mostly text-mined (7):
- GYPA (glycophorin A (MNS blood group))
- GYPB (glycophorin B (MNS blood group))
- GYPE (glycophorin E (MNS blood group))
- CMM (cutaneous malignant melanoma/dysplastic nevus)
- CYP2D6 (cytochrome P450 family 2 subfamily D member 6 (gene/pseudogene))
- DRD2 (dopamine receptor D2)
- RET (ret proto-oncogene)

Disease: Melnick-Needles Syndrome
UMLS: C0025237
